Gene set: oral apparatus
Species: Homo sapiens
Database: Harmonizome dataset COMPARTMENTS Text-mining Protein Localization Evidence Scores
Description: Complex basket- or funnel-like structure used by the cell to collect food and channel it to the cytostome; includes specialized sub-structures made up of closely-spaced cilia and underlying basal bodies and fibrillar systems. (Gene Ontology, GO_0031912)
Set type: cellular component
Association: protein-cellular component associations from automated text-mining of biomedical literature
Measurement: association by text-mining

Genes (27):
- EXO5 (exonuclease 5)
- WWC2 (WW and C2 domain containing 2)
- TBX3 (T-box transcription factor 3)
- ELL (elongation factor for RNA polymerase II)
- TP63 (tumor protein p63)
- CACNA1F (calcium voltage-gated channel subunit alpha1 F)
- RAB7A (RAB7A, member RAS oncogene family)
- DNASE2 (deoxyribonuclease 2, lysosomal)
- BBS2 (Bardet-Biedl syndrome 2)
- YKT6 (YKT6 vesicular SNARE protein)
- STOM (stomatin)
- STX2 (syntaxin 2)
- ST8SIA2 (ST8 alpha-N-acetyl-neuraminide alpha-2,8-sialyltransferase 2)
- PLS1 (plastin 1)
- GFER (growth factor, augmenter of liver regeneration)
- USP9X (ubiquitin specific peptidase 9 X-linked)
- GABBR1 (gamma-aminobutyric acid type B receptor subunit 1)
- TUBA1A (tubulin alpha 1a)
- SLC25A16 (solute carrier family 25 member 16)
- VAPA (VAMP associated protein A)
- CRYZ (crystallin zeta)
- DNAH9 (dynein axonemal heavy chain 9)
- NOTCH1 (notch receptor 1)
- SHH (sonic hedgehog signaling molecule)
- CALM3 (calmodulin 3)
- CALM2 (calmodulin 2)
- CALM1 (calmodulin 1)
